# MIOS

Organism: Homo sapiens
Source: Enrichr library BioPlex 2017
Set type: proteins that physically interact with the named protein or belong to its complex
Resource: http://bioplex.hms.harvard.edu/

Genes (13):
BBS7, CASTOR1, CCT7, DOK3, KLHL20, LGALS3BP, LPXN, PFDN4, RFPL2, RFPL4B, RGS20, SEC13, TAFA4
